vpi2V
Caenorhabditis elegans, Alliance of Genome Resources curated wild-type expression

Pharyngo-intestinal valve

Identifier: WBbt:0004486
Parent terms: is a pharyngeal-intestinal valve cell

Genes expressed here (1):
- pnc-1 (nicotinamidase): (Nematoda Life Stage, in situ reporter) PMID:24753121
